# Czech Dysplasia, Metatarsal Type

Organism: Rattus norvegicus
Source: Rat Genome Database disease ontology annotations
Evidence codes: ISO sequence orthology

Genes annotated directly (1):
- Col2a1 (collagen type II alpha 1 chain): ISO from CTD; ISO from OMIM; ISO from ClinVar PMID:12429249; 1 more

Identifier: DOID:9005817
Synonyms: Czech dysplasia; OSTEOARTHRITIS WITH MILD SPONDYLOEPIPHYSEAL DYSPLASIA; Progressive Pseudorheumatoid Dysplasia with Hypoplastic Toes; Spondyloarthropathy with Short Third and Fourth Toes; spondyloepiphyseal dysplasia with precocious osteoarthritis
Parent terms: is a osteochondrodysplasia
